# Glycerol

Organism: Homo sapiens
Source: Harmonizome dataset MW Enzyme Metabolite Associations
Set type: metabolite
Association: protein-metabolite associations from low-throughput or high-throughput metabolomics studies
Measurement: association by data aggregation

A triol with a structure of propane substituted at positions 1, 2 and 3 by hydroxy groups. (Chemical Entities of Biological Interest Ontology, CHEBI_17754)

Genes (8):
AKR1A1, AKR1B1, AKR1B10, GALK2, GCK, GLA, LCP1, MGLL

Link: https://www.kegg.jp/entry/C00116
